Organism: Rattus norvegicus
Source: miEAA, miRTarBase mature

microRNAs (1):
rno-miR-145-5p

microRNA set: Bnip3
